oxidoreductase activity, acting on other nitrogenous compounds as donors
Sus scrofa, Gene Ontology annotations

Catalysis of an oxidation-reduction (redox) reaction in which a nitrogenous group, excluding NH and NH2 groups, acts as a hydrogen or electron donor and reduces a hydrogen or electron acceptor.

Identifier: GO:0016661
Parent terms: is a oxidoreductase activity
Child terms with annotated genes: nitrate reductase activity (3); oxidoreductase activity, acting on other nitrogenous compounds as donors, cytochrome as acceptor (4); oxidoreductase activity, acting on other nitrogenous compounds as donors, oxygen as acceptor (1); oxidoreductase activity, acting on other nitrogenous compounds as donors, with NAD or NADP as acceptor (3); nitrite reductase activity (7)
Aspect: molecular function
Evidence codes: IEA electronic annotation

Genes annotated directly (1):
- MTARC1 (mitochondrial amidoxime reducing component 1): enables, IEA

Further genes annotated to more specific terms (12):
ALDH1B1, CBS, CYB5B, CYB5R3, GMPR, GMPR2, GPHN, MB, MTARC2, NGB, SUOX, UOX
